Structure: campaniform sensillum of proximal dorsal radius
Species: Drosophila melanogaster
Database: Alliance of Genome Resources curated wild-type expression
Description: Campaniform sensillum of the proximal dorsal radius of the adult wing.
Identifier: FBbt:00004343
Synonyms: sensillum campaniformium of proximal dorsal radius
Parent terms: is a campaniform sensillum of dorsal radius; part of proximal radius
Child terms with annotated genes: campaniform sensillum of dorsal radius Sc4d (1); campaniform sensillum of dorsal radius Sc25 (2)

Genes expressed here (1):
- Ten-m (Tenascin major): (wandering third instar larval stage, immunohistochemistry) PMID:9142491

Further genes annotated to more specific terms (2):
neur smid
